MEF2D
Homo sapiens, Enrichr library Enrichr Submissions TF-Gene Coocurrence

Set type: genes that most often occur with a transcription factor in gene lists submitted by users
Resource: http://amp.pharm.mssm.edu/Enrichr

Genes (299):
EPRS1, PTPRF, KLF4, SP1, ARID1A, MLF2, AURKB, NR1D1, YWHAG, GSE1, NFIX, PKN1, NFE2L1, GABARAPL1, RUNX1, PDE4DIP, SREBF1, TLE3, ITM2C, HNRNPU, SH2B3, POLR2A, FOXK1, SIK1, AHNAK,
CELF2, TRIO, MRTFA, ETS2, ZFP36L1, CIRBP, SQSTM1, IRF2BP2, CCND1, JUN, BCL2L1, MEF2A, ATP1A1, MCL1, PRRC2B, HHAT, STAT1, NAV2, SMAD7, BRD2, FYN, IER5, LDLR, IGF1R, FOXP1,
SRF, CFLAR, UBC, NR4A2, SMIM29, SGK1, ZBTB7B, CD44, CSRP1, TXNIP, LRP1, CDKN1A, ATXN1, GADD45B, LRRFIP1, ATP2A2, SLC2A1, ARID5B, TRIM8, MXI1, TNRC18, CCN1, KLF3, ECE1, AGO2,
NCOA3, HES1, MNT, FEM1C, IER2, BTG1, RXRA, HOOK2, PSAP, EFNA2, KDM6B, TSC22D3, FLNB, DPYSL2, HIPK2, NFIA, ERRFI1, KLF13, SOX4, CREB3L2, MYADM, PFKFB3, PITRM1, NR3C1, RERE,
ACTB, LRIG1, NR4A1, PKM, FNDC3B, SRRM2, BCL9L, DNPEP, ACTN1, ST3GAL1, ID3, MBNL1, FTH1, NOTCH1, RARA, HIF1A, ABR, IRF2BPL, PXDN, BCL6, EPAS1, ATF3, NFAT5, SLC6A6, LMNA,
BAG3, DUSP1, CIC, CMIP, GSN, CITED2, GATAD2B, ANK1, SH3PXD2A, EHD1, FOSB, GAPDH, IQSEC1, WNK1, RHOB, JARID2, MELTF, KHSRP, ZFP36L2, SPTBN1, HSP90AA1, ZMIZ1, PLXNA2, CBX4, CLIC4,
NFKBIA, CHD6, MEF2C, SMARCA2, ZMYND8, CPEB4, TSC22D1, EFHD2, CHD2, EEF2, RTN4, TNS1, RAI1, HDAC4, IRS2, PTP4A1, APP, STAT3, JUP, NFIC, PDPK1, JUNB, SRCAP, MYO18A, SLC7A5,
PIEZO1, SLC38A2, MYH9, TIMP2, ID2, THBS1, HMGA1, ID1, RNF44, PPP1R15A, DLGAP4, RAPGEF1, DUSP6, NEDD4L, CSRNP1, FOS, INF2, ARHGEF2, FURIN, DUSP5, PER1, VEGFA, RREB1, KDM5B, KLF6,
SREBF2, NEURL1, BCL3, KLF9, EGR1, ZFHX3, BAZ2A, HSPB1, MKNK2, HSPA5, SPEN, NDRG1, HIVEP2, LASP1, MPRIP, FGFR1, SMAD3, DDIT4, BHLHE40, CEBPB, BTG2, FANCA, ETV6, HSPA8, GADD45A,
PHLDA1, SLC3A2, TRAF3, SERPINB8, RORA, HOOK1, ABCA1, KLF10, FSCN1, PRG2, CDK6, DDR2, PIM1, ULK1, FOXO1, GNAI2, TGIF1, PTP4A3, ETS1, GPI, MIDN, PRKCSH, IRF1, FOSL2, SOCS3,
ACTN4, HSP90AB1, ACTG1, NAV1, THRA, TRIB1, PIGU, LDHA, ATP1B1, CREBBP, ZBTB7A, VIM, YWHAZ, CCND2, ALDOA, JUND, SLC9A1, NIBAN2, TOB1, KLF7, BAIAP2, TCF3, TNS3, TPM1, CACNA1A,
XBP1, NFIB, CTDSP2, FOXO3, ATP2B4, STK40, POLR1G, ZFP36, GDF15, PLEC, MYC, CXXC5, PIK3R1, FASN, WASF2, TEAD1, TCF4, CELSR1, ENO1, AKAP13, PRNP, SVIL, NCOR2, CTSB
